GO term: medial fin morphogenesis
Species: Danio rerio
Database: Gene Ontology annotations
Description: The process in which the anatomical structures of the medial fin are generated and organized. A medial fin is an unpaired fin of fish, usually located dorsomedially or ventromedially and primarily used for stability while swimming.
Identifier: GO:0035141
Synonyms: median fin morphogenesis; unpaired fin morphogenesis
Parent terms: is a fin morphogenesis; part of medial fin development
Child terms with annotated genes: embryonic medial fin morphogenesis (4); dorsal fin morphogenesis (1); caudal fin morphogenesis (8)
Aspect: biological process
Evidence codes: IGI genetic interaction; IMP mutant phenotype

Genes annotated directly (5):
- and1 (actinodin1): acts upstream of or within, IGI with ZFIN:ZDB-GENO-260504-3 PMID:41885168; IGI with ZFIN:ZDB-GENO-260504-5 PMID:41885168
- dlx5a (distal-less homeobox 5a): acts upstream of or within, IGI with ZFIN:ZDB-MRPHLNO-131023-2, ZFIN:ZDB-MRPHLNO-140923-10 PMID:24858471
- dlx6a (distal-less homeobox 6a): acts upstream of or within, IGI with ZFIN:ZDB-MRPHLNO-131023-2, ZFIN:ZDB-MRPHLNO-140923-10 PMID:24858471
- gdf5 (growth differentiation factor 5): acts upstream of or within, IMP PMID:34242444
- lama5 (laminin subunit alpha 5): acts upstream of or within, IMP PMID:17919534

Further genes annotated to more specific terms (11):
- acvr1l (activin A receptor, type 1 like)
- cdh2 (cadherin 2, type 1, N-cadherin (neuronal))
- chrd (chordin)
- fbln1 (fibulin 1)
- gja1b (gap junction protein alpha 1b)
- hmcn2 (hemicentin 2)
- megf6a (multiple EGF-like-domains 6a)
- megf6b (multiple EGF-like-domains 6b)
- shha (sonic hedgehog signaling molecule a)
- smo (smoothened, frizzled class receptor)
- tll1 (tolloid-like 1)
